trandolapril pharmacodynamics pathway
Rattus norvegicus, Rat Genome Database Pathway Ontology annotations

The pathway of trandolapril-target interaction and of the biochemical or physiological responses to drug. The drug is an ACE inhibitor used for the treatment of hypertension and also for other cardiovascular and kidney diseases. Genetic variations can cause differences in the response of the organism to the drug.

Identifier: PW:0001727
Parent terms: is a ACE inhibitor pharmacodynamics pathway; is a trandolapril drug pathway
Evidence codes: ISO sequence orthology

Genes annotated directly: ISO from SMPDB (4):
Agtr1a, Ren, Agt, Ace
